chitinase activity
Candida tropicalis MYA-3404, Gene Ontology annotations

Catalysis of the hydrolysis of (1->4)-beta linkages of N-acetyl-D-glucosamine (GlcNAc) polymers of chitin and chitodextrins.

Identifier: GO:0004568
Parent terms: is a hydrolase activity, hydrolyzing O-glycosyl compounds
Aspect: molecular function
Evidence codes: IEA electronic annotation

Genes annotated directly (2):
- CHT3 (Cht3p): enables, IEA
- CHT4 (putative chitinase): enables, IEA
